# BFTC909

Organism: Homo sapiens
Source: Harmonizome dataset CCLE Cell Line Gene CNV Profiles
Set type: cell line
Association: gene-cell line associations by copy number variation of gene across cell lines
Measurement: copy number variation by microarray

disease: carcinoma, transitional cell (Cell Line Ontology, CLO_0001949)

High copy number (575):
UNC5CL, LINC00951, KCNK17, DAAM2, NFYA, TREML1, ADCY10P1, KCNK16, MOCS1, TSPO2, APOBEC2, LRFN2, OARD1, TDRG1, C7orf33, TREM2, TREML5P, TREML3P, TREML4, TREM1, NCR2, MIR4641, TREML2, FOXP4, MDFI,
MCC, RIC1, BRD10, ERMP1, CD274, MLANA, PLGRKT, PDCD1LG2, CALML6, TMEM52, KIF6, KANK1, CPTP, TAS1R3, CCNL2, DVL1, LOC148413, MRPL20, MXRA8, AURKAIP1, PUSL1, INTS11, VWA1, TMEM278, ANKRD65,
ATAD3C, SSU72, ATAD3B, ATAD3A, MIB2, FNDC10, TMEM240, ACAP3, NADK, PGC, TFEB, FAM41C, LOC100130417, SLC35E2B, MMP23B, LOC100288069, LINC00115, LINC01128, SCNN1D, CFAP74, DOCK8-AS1, ZNG1A, FOXD4, TAF8, DMRT3,
DMRT2, DMRT1, PFKFB3, PRICKLE4, TOMM6, FRS3, KLHL17, HES4, PLEKHN1, PERM1, ISG15, NOC2L, SAMD11, MMP23A, GNB1, C1QTNF12, UBE2J2, CCND3, USP49, BYSL, MED20, GLDC, RNF223, C1orf159, AGRN,
SYBU, LINC01342, MIR429, MIR200A, MIR200B, TNFRSF18, B3GALT6, TTLL10, TNFRSF4, SDF4, KCNV1, PRPH2, BICRAL, ATP6V0CP3, TBCC, KCNV2, KCTD6, ACOX2, KDM4C, IL33, UHRF2, PDHB, LINC01289, MTFR1, LOC401463,
BHLHE22, ARMC1, LINC00251, GLIS3-AS1, INSL6, LINC00967, CRH, TPD52L3, VLDLR-AS1, VLDLR, ABHD6, DNASE1L3, RPP14, CEP112, FAM107A, MIR124-2HG, MIR124-2, FAM3D, PXK, PDE7A, EBAG9, MIR4665, RANBP6, CYP7B1, PKHD1L1,
RFX3, PTTG3P, SNHG6, SNORD87, MCMDC2, TCF24, COPS5, PPP1R42, UBR2, RRS1, RRS1-DT, ADHFE1, PREX2, LINC01299, INSL4, RLN1, SMARCA2, PUM3, CA8, RAB2A, TRIM55, DNAJC5B, LOC100505718, LOC286189, MIR548H4,
MIR2053, VCPIP1, C8orf44, VXN, SGK3, TRERF1, C8orf44-SGK3, MYBL1, CFAP20DC, RLN2, NKAIN3, GGH, TTPA, UBXN2B, CYP7A1, RCL1, MIR101-2, LOC100130298, SPATA6L, PLPP6, AK3, CDC37L1, CSPP1, SDCBP, SLC1A1,
CHD7, GLIS3, SLC35E2A, CDK11A, CDK11B, LOC100507651, LOC286177, LINC00588, C8orf34, MRPS10, GUCA1B, GUCA1A, C6orf132, MAL2, PRDM14, TNFRSF11B, YTHDF3, NSMAF, ARFGEF1, ODF4, SLCO5A1, FAM110B, AARD, RAD21-AS1, MIR3610,
RAD21, TOX, ENPP2, MED30, CCN3, UTP23, EYA1, SAMD12-AS1, JAK2, MIR4470, DSCC1, TAF2, SLC30A8, SULF1, LACTB2, TRAM1, LOC286190, XKR9, NCOA2, EIF3H, HAS2-AS1, HAS2, TRPS1, CEBPD, ATP6V1H,
SACK1A-AS1, CLXN, ZHX2, ASPH, UBE2V2, TCEA1, RGS20, MOS, MCM4, RB1, COLEC10, CHCHD7, MRPL15, DERL1, MIR4663, SACK1A, C8orf76, TBC1D31, PLEKHJ1, SF3A2, MIR1227, AMH, MIR4321, OAZ1, PEAK3,
JSRP1, SOX17, EFNA2, FAM174C, LYPLA1, RPS20, SNORD54, LINC00293, SAMD12, DOCK8, PCMTD1, EXT1, LINC00968, PPDPFL, PENK, BPNT2, LOC100287846, PRKDC, LINC00536, PCSK4, ADAMTSL5, REEP6, PLK5, LOC100288748, NPBWR1,
C19orf25, MEX3D, MBD3, APC2, RP1, MTBP, MSC, LSM7, TRPA1, DOT1L, TMEM68, LINGO3, OPRK1, MUM1, GADD45B, CIRBP-AS1, CIRBP, LMNB2, TIMM13, PLEKHF2, LOC100500773, GDF6, GAMT, DAZAP1, ALKAL1,
UQCR11, TMEM67, LINC02906, CIBAR1, RBM12B, RBM12B-AS1, SDR16C5, CDH17, GEM, ZHX1, ZHX1-C8orf76, INTS8, SBF1P1, SPPL2B, LOC392232, RAD54B, FSBP, LOC100132891, MIR378D2, PDP1, TMPRSS9, NDUFS7, CTHRC1, TSPYL5, FZD6,
NDUFAF6, TP53INP1, MIR3150A, MIR3150B, LINC01298, CCNE2, SLC25A32, CIBAR1-DT, RPS15, LYN, TRIQK, CLVS1, MRPL13, SNAI2, MIR599, MIR875, ABHD17A, BTBD2, COX6C, RGS22, ESRP1, POLRMT, HCN2, FGF22, RNF126,
BSG, ZC2HC1A, IL7, PKIA, CPNE3, PSKH2, XKR4, SNTB1, BAALC-AS1, MIR3151, BAALC-AS2, TGS1, DCAF13, ATP5F1D, MIDN, MTDH, PLAG1, CSNK1G2-AS1, SCAMP4, ADAT3, FLJ46284, UBE2W, ELOC, TMEM70, LY96,
PEX2, TERF1, SBSPON, ZFHX4-AS1, HEY1, ZFHX4, TCF3, RNF19A, GZMM, CDC34, RPL7, STAU2-AS1, RDH10, RBIS, KLF16, DEPTOR, PABPC1, PI15, E2F5, CRISPLD1, CSNK1G2, CA13, CA2, CA3, SLEAR,
GPX4, CFAP418, PRSS57, FSTL3, ATP6V1C1, DPY19L4, RPL30, SNORA72, SBNO2, FBXO43, POLR2K, ARHGAP45, RIDA, POLR2E, ATP8B3, ERICH5, SNX16, JPH1, CBARP, ZFAND1, IMPA1, CHMP4C, SLC10A5, GDAP1, MIR5681B,
MIR5681A, FLJ39080, MIR2052, FAM157A, C2CD4C, BAALC, IZUMO4, LAPTM4B, AP3D1, RMDN1, WWP1, COL14A1, MISP, PALM, SHC2, KCNS2, REXO1, MIR1909, LOC100288123, STMN2, STK11, PTDSS1, MIR548AA1, MIR548D1, ANKRD46,
YWHAZ, CNGB3, CNN2, LOC100130301, STAU2, CPQ, MOB3A, CA1, MIR548AO, GRIN3B, TMEM259, MIR4471, SPAG1, POP1, ATP6V0D2, FABP5, RB1CC1, MIR548A3, AZIN1, ONECUT3, WDR18, PMP2, MMP16, KLF10, DCAF4L2,
MIR5680, RRM2B, MRPS28, MATN2, SNX31, ABCA7, FABP4, FABP12, FABP9, MKNK2, ZNF706, NACA4P, MIR4745, PLPP2, MIR3187, PTBP1, PLPPR3, SLC7A13, MTERF3, CSMD3, HNF4G, RUNX1T1, OSR2, PAG1, CYP2S1,
UBR5, MIR5708, ELANE, CFD, AZU1, PRTN3, TPD52, RIPK2, SDC2, MIER2, ARID3A, STK3, CNBD1, TPGS1, OTUD6B, MIR4661, VPS13B, CIMAP1D, ODF1, DCSTAMP, MADCAM1, KISS1R, LRP12, NIPAL2, ZBTB10,
SLC26A7, SPIDR, CALB1, LINC00534, ST18, PIP4P2, C8orf88, ZNF704, OSGIN2, R3HDM4, DPYS, TMEM64, MED16, DECR1, NECAB1, JAG1, REXO1L1P, SNTG1, NBN, RIMS2, RSPO2, NCALD, EIF3E, GRHL2, EMC2

Low copy number (364):
ZC3H7A, MEIS1, DLG2, SPMIP2, LINC00862, CHRM3, NWD1, DUS2, LTBP1, SPOCK1, MID1, TRIM77, NAALAD2, CHORDC1, EED, HIKESHI, CCDC81, MIR548AL, FZD4, OR7E2P, CCDC89, PRSS23, PARM1, MIR4490, GRM5-AS1,
SLC36A4, LOC100506368, PICALM, TMEM126B, CREBZF, TMEM126A, CTSC, FOLH1B, TMEM135, HEPHL1, IZUMO1R, MED17, VSTM5, TRIM64, JRKL, CCDC82, MTNR1B, SNORA25, SNORA32, SNORA18, SNORD6, TAF1D, MIR1304, SCARNA9, SNORA8,
SNORA1, SNORD5, SNORA40, MIR1260B, FAM76B, CEP57, PIWIL4, ANKRD49, MRE11, CWC15, KDM4D, KDM4E, SRSF8, GPR83, PANX1, RAB38, TRIM49C, BKGD, SYTL2, METTL25, CEP295, C11orf97, DEUP1, AMOTL1, UBTFL1,
TYR, JRKL-AS1, NOX4, LOC100128531, FAT3, STXBP5, MTMR2, CCDC83, FUT4, SESN3, SMCO4, ENDOD1, LYPD6B, KIAA1671, CEP126, ANGPTL5, CFAP300, MSANTD4, MICU3, TMEM123, C11orf87, MMP8, MMP10, MMP1, MMP27,
MMP3, WTAPP1, MMP20, LOC100132078, LOC643923, ALKBH8, SLN, AASDHPPT, SLC35F2, MIR4491, HGF, CASP12, CASP4, ACAT1, POGLUT3, GNAT3, MIR3920, RET, ARHGAP42, CARD16, DDI1, BIRC2, BIRC3, SRI, STEAP4,
TEX47, FDX1, ARHGAP20, MMP12, RDX, ELMOD1, MIR34C, LAYN, MIR34B, HOATZ, GNAI1, KBTBD3, POU2AF1, RNY4, POU2AF2, COLCA1, ATM, NPAT, CUL5, POU2AF3, CASP1, CARD17P, CARD18, MIR21, DDX10,
CCT6A3P, PIH1D2, NKAPD1, IL18, TEX12, PDE4B, YWHAEP1, CRYAB, FDXACB1, DLAT, C11orf52, DIXDC1, HSPB2, HSPB2-C11orf52, SLC25A40, DBF4, MMP13, DCUN1D5, GRM3, TMEM243, ZC3H12C, TP53TG1, ABCB4, MMP7, CROT,
SNORA22, CCT6A2P, BTG4, ALG9, PPP2R1B, SEMA3C, C11orf65, CD36, CASP5, MIR4693, ZNF680, ZNF117, LOC641746, ZNF273, ERV3-1, ZNF107, BCO2, PLET1, SDHD, TIMM8B, PTS, CFAP68, GUSB, VKORC1L1, ELAPOR2,
DMTF1, LINC00900, LOC643733, LINC00174, GLIS1, ANKK1, NCAM1-AS1, SIK2, TMPRSS5, LOC493754, YAP1, RAB39A, MIR4301, GRIA4, ACER1, TMEM248, SBDS, ZNF735, ZNF736, ZNF138, EXPH5, GTF2IRD1P1, RABGEF1, CLDN25, LINC01005,
ABCB1, CRCP, ASL, TTC12, ZNF274, MIR3654, KCTD7, INTS4P2, CADM1, NXPE2, SPDYE7P, SBDSP1, MAGI2-AS2, MAML2, HTR3A, ZW10, USP28, ZNF727, RUNDC3B, CLTC, PHTF2, TMEM60, STAG3L4, HTR3B, PTRH2,
REXO2, PMS2P4, STAG3L3, LOC541473, SEMA3A, NSUN5P2, RPL13AP17, TBL2, BCL7B, MLXIPL, MIR3914-1, MIR3914-2, NXPE4, MAGI2-AS3, NCF1B, GTF2IRD2P1, FKBP6, SEMA3D, FZD9, TRIM50, LOC441242, NSUN5, NNMT, STAG3L1, TRIM74,
TRIM73, CASTOR2, GUCY1A2, VPS37D, METTL27, BICDL3P, ABHD11, CLDN4, CLDN3, TMEM270, LIMK1, LAT2, EIF4H, MIR590, GTF2IRD1, FGL2, SGSM3, NCF1C, C11orf71, STAG3L2, PMS2P5, NXPE1, RBM7, ZNF92, ZBTB16,
TPST1, PMS2P9, STX1A, DNAJC30, ELN, MIR4284, BUD23, SEMA3E, NSUN5P1, GTF2IRD2B, RCC1L, SPDYE5, PMS2P3, POM121C, BAZ1B, DRD2, FAT1, CCDC146, POM121, RFC2, UPK3B, PDGFD, GSAP, NCAM1, SSC4D,
YWHAG, LOC100287704, KLRC2, CLIP2, GTF2IRD2, NCF1, TRPC6, STXBP5-AS1, GTF2I, ZNF733P, MDH2, HSPB1, CCL26, APTR, HIP1, ZP3, DTX2P1-UPK3BP1-PMS2P11, ADAM22, TP63, STYXL1, POR, TMEM120A, SNORA14A, RHBDD2, MIR4651,
TYW1B, ALG14, PGR, PTPN12, RSBN1L, CCZ1, CCL24, DYNC2H1, FDPSP2, MTG1, NOS3, CACNA2D1, TRIM49, DTX2
